Compound: 3-methylcholanthrene
Species: Homo sapiens
Database: DSigDB
Evidence: ChEMBL activity

Targets (2):
- AHR (aryl hydrocarbon receptor)
- MAPT (microtubule associated protein tau): Potency 15848.9 nM
